Organism: Homo sapiens
Source: Harmonizome dataset GO Biological Process Annotations 2023
Set type: biological process
Association: gene-biological process associations from curated gene annotations
Measurement: association by literature curation

Genes (55):
FGR, FLT3, PDGFRB, RELN, JAK3, FYN, EPHA3, JAK2, CSF1R, CLK1, SRMS, EPHA4, SYK, ABI2, TTBK1, EFEMP1, CLK2, PDGFRA, ZAP70, TEK, FES, PTK2B, NTRK1, EPHB2, FGFR3,
TPST2, SRC, FLT4, EPHA1, DDR2, CLK4, ERBB2, FER, ABL1, LYN, PKDCC, LCK, EGFR, PTPN6, FGFR2, BTK, FGFR4, FGFR1, BLK, ABL2, FLT1, ERBB4, ABI3, PTK2, KDR,
HCK, TPST1, INSR, PDGFB, DYRK1A

Set: peptidyl-tyrosine modification
The modification of peptidyl-tyrosine. (Gene Ontology, GO_0018212)
Link: http://amigo.geneontology.org/amigo/term/GO_0018212
